# purine-specific nucleoside:sodium symporter activity

Organism: Gallus gallus
Source: Gene Ontology annotations
Aspect: molecular function
Evidence codes: IBA biological aspect of ancestor; IEA electronic annotation

Enables the transfer of a solute or solutes from one side of a membrane to the other according to the reaction: purine(out) + Na+(out) = nucleoside(in) + Na+(in).

Genes annotated directly (1):
- SLC28A3 (solute carrier family 28 member 3): enables, IBA; IEA

Identifier: GO:0015390
Parent terms: is a solute:sodium symporter activity
